Set: Stenosis
Species: Homo sapiens
Database: Enrichr library DisGeNET
Set type: genes associated with a disease
Resource: https://www.disgenet.org

Genes (17):
CST3, MMP9, ADM, APOE, TLR4, PECAM1, PTPN11, VEGFA, TGFB1, CCL5, TLR2, NOD2, LDLR, CRP, FGB, MSH2, MAGI1
